Gene set: serotonin CTD 00006734
Species: Homo sapiens
Database: Enrichr library DSigDB
Set type: genes related to a drug: targets, kinase assay hits, perturbation signatures and literature links
Resource: http://tanlab.ucdenver.edu/DSigDB/DSigDBv1.0/

Genes (45):
- CAT (catalase)
- CFTR (CF transmembrane conductance regulator)
- CXCL8 (C-X-C motif chemokine ligand 8)
- CYP1A2 (cytochrome P450 family 1 subfamily A member 2)
- EHMT2 (euchromatic histone lysine methyltransferase 2)
- GAPDH (glyceraldehyde-3-phosphate dehydrogenase)
- GSK3B (glycogen synthase kinase 3 beta)
- HTR1A (5-hydroxytryptamine receptor 1A)
- HTR1B (5-hydroxytryptamine receptor 1B)
- HTR1D (5-hydroxytryptamine receptor 1D)
- HTR1E (5-hydroxytryptamine receptor 1E)
- HTR1F (5-hydroxytryptamine receptor 1F)
- HTR2A (5-hydroxytryptamine receptor 2A)
- HTR2B (5-hydroxytryptamine receptor 2B)
- HTR2C (5-hydroxytryptamine receptor 2C)
- HTR3A (5-hydroxytryptamine receptor 3A)
- HTR3B (5-hydroxytryptamine receptor 3B)
- HTR4 (5-hydroxytryptamine receptor 4)
- HTR5A (5-hydroxytryptamine receptor 5A)
- HTR6 (5-hydroxytryptamine receptor 6)
- HTR7 (5-hydroxytryptamine receptor 7)
- IL12B (interleukin 12B)
- IL1B (interleukin 1 beta)
- IL6 (interleukin 6)
- ITGB3 (integrin subunit beta 3)
- KAT2A (lysine acetyltransferase 2A)
- MAOA (monoamine oxidase A)
- MPO (myeloperoxidase)
- PARP1 (poly(ADP-ribose) polymerase 1)
- SLC18A1 (solute carrier family 18 member A1)
- SLC18A2 (solute carrier family 18 member A2)
- SLC22A16 (solute carrier family 22 member 16)
- SLC6A2 (solute carrier family 6 member 2)
- SLC6A3 (solute carrier family 6 member 3)
- SLC6A4 (solute carrier family 6 member 4)
- STXBP3 (syntaxin binding protein 3)
- SULT1A1 (sulfotransferase family 1A member 1)
- SULT1A3 (sulfotransferase family 1A member 3)
- TAAR1 (trace amine associated receptor 1)
- TNF (tumor necrosis factor)
- TPH1 (tryptophan hydroxylase 1)
- TRPA1 (transient receptor potential cation channel subfamily A member 1)
- TSHR (thyroid stimulating hormone receptor)
- UGT1A6 (UDP glucuronosyltransferase family 1 member A6)
- XDH (xanthine dehydrogenase)
